WNT11 (Homo sapiens): relations recorded in MSigDB transcription factor motif sets

WNT11 has its expression controlled by AR; GATA1; GATA6; KAT2B; LEF1; LMO2; POU1F1; POU2F1; SP1; TCF3; TLX2; VDR; ZBTB14.